GO term: substrate adhesion-dependent cell spreading
Species: Gallus gallus
Database: Gene Ontology annotations
Description: The morphogenetic process that results in flattening of a cell as a consequence of its adhesion to a substrate.
Identifier: GO:0034446
Synonyms: cell spreading during cell substrate adhesion; substrate adhesion dependent cell spreading
Parent terms: is a cell-substrate adhesion
Aspect: biological process
Evidence codes: IBA biological aspect of ancestor; IEA electronic annotation; ISO sequence orthology; ISS sequence or structural similarity

Genes annotated directly (5):
- PARVA (parvin alpha): involved in, IBA; IEA
- FZD4 (frizzled class receptor 4): involved in, ISO PMID:11044615
- LAMB1 (laminin subunit beta 1): involved in, IBA; IEA; ISS
- BVES (blood vessel epicardial substance): involved in, IEA; ISS
- EPHB3 (EPH receptor B3): involved in, IEA; ISS

Genes annotated directly: involved in, IEA (18):
EPHA1, FER, FERMT2, FERMT3, FN1, ILK, ITGA4, ITGA8, ITGAV, ITGB3, LAMA5, LAMC1, LOC107049666, MICALL2, PEAK1, RAC1, SRCIN1, TEK

Genes annotated directly: involved in, IBA (10):
A0A8V0ZAN4 LAMB2 LAMB4 LOC101748153 NTN4 NTN4L PARVB PARVG PXN RADIL
